Disease: Audiogenic Epilepsy
Species: Homo sapiens
Database: Rat Genome Database disease ontology annotations
Description: A subtype of epilepsy characterized by seizures that are consistently provoked by an auditory stimulus.
Identifier: DOID:9009159
Synonyms: AGS; audiogenic epilepsies; audiogenic reflex epilepsies; Audiogenic Reflex Epilepsy; Audiogenic Seizure; audiogenic seizures
Parent terms: is a reflex epilepsy
Evidence codes: ISO sequence orthology

Genes annotated directly (1):
- ABCB1 (ATP binding cassette subfamily B member 1): ISO PMID:12423380
